# torsion dystonia 1

Organism: Caenorhabditis elegans
Source: Alliance of Genome Resources disease annotations
Evidence codes: IEA electronic annotation; IMP mutant phenotype

A generalized dystomia characterized by autosomal dominant inheritance of dystonia usually presenting initially as focal, typically in the limbs, but often generalizes with age that has material basis in heterozygous mutation in the TOR1A gene on chromosome 9q34.

Associated genes (3):
- ooc-5 (Torsin-like protein): implicated via orthology, IEA based on TOR1A (Hsa), Tor1a (Mmu) | implicated, IMP PMID:11714689
- tor-1 (Torsin): implicated via orthology, IEA based on TOR1A (Hsa), Tor1a (Mmu)
- tor-2 (Torsin): implicated via orthology, IEA based on TOR1A (Hsa), Tor1a (Mmu)

Identifier: DOID:0060730
Synonyms: dystonia musculorum deformans 1; dystonia musculorum deformans type 1; DYT1; early-onset generalized torsion dystonia; Early-Onset Primary Dystonia; Early onset torsion dystonia
Parent terms: is a autosomal dominant disease; is a Dystonia Musculorum Deformans
